# CMP kinase activity

Organism: Xenopus laevis
Source: Gene Ontology annotations
Aspect: molecular function
Evidence codes: IEA electronic annotation

Catalysis of the reaction: ATP + CMP = ADP + CDP.

Genes annotated directly (2):
- cmpk1.S (cytidine monophosphate (UMP-CMP) kinase 1, cytosolic S homeolog): enables, IEA
- cmpk1.L (cytidine monophosphate (UMP-CMP) kinase 1, cytosolic L homeolog): enables, IEA

Identifier: GO:0036430
Parent terms: is a nucleoside monophosphate kinase activity
